Organism: Mus musculus
Source: Mouse Genome Informatics, Mammalian Phenotype annotations of single-gene genotypes

Genes whose perturbation gives this phenotype (2):
- Crp (C-reactive protein, pentraxin-related): Crp<tm1Hjf>/Crp<tm1Hjf> PMID:21149301; Crp<tm1Hjf>/Crp<+> PMID:21149301
- Phex (phosphate regulating endopeptidase homolog, X-linked): Phex<Mhdabap024>/Y PMID:29735309

Phenotype: decreased circulating C-reactive protein level
abnormal reduction of the plasma protein that circulates in increased amounts during inflammation or after tissue damage and binds to phosphocholine expressed on the surface of dead or dying cells, including all types of pneumococci, in order to activate the complement system via the C1Q complex
Identifier: MP:0031060
Synonyms: decreased circulating CRP level; reduced circulating C-reactive protein level; reduced circulating CRP level
Parent terms: is a abnormal circulating C-reactive protein level; is a decreased acute phase protein level; is a decreased circulating protein level
